# C12orf49

Organism: Homo sapiens
Source: miEAA, miRTarBase mature

microRNAs (116):
hsa-miR-3941, hsa-miR-7111-3p, hsa-miR-7854-3p, hsa-miR-7855-5p, hsa-miR-372-3p, hsa-miR-193b-5p, hsa-miR-1972, hsa-miR-6813-3p, hsa-miR-1343-5p, hsa-miR-6131, hsa-miR-302a-3p, hsa-miR-6504-3p, hsa-miR-1229-3p, hsa-miR-24-3p, hsa-miR-4284, hsa-miR-4672, hsa-miR-6831-3p, hsa-miR-6739-5p, hsa-miR-548av-5p, hsa-miR-6878-3p, hsa-miR-362-3p, hsa-miR-150-5p, hsa-miR-520h, hsa-miR-1-3p, hsa-miR-1293,
hsa-miR-6733-5p, hsa-miR-4299, hsa-miR-224-5p, hsa-miR-6778-3p, hsa-miR-4490, hsa-miR-6787-5p, hsa-miR-193b-3p, hsa-miR-5589-5p, hsa-miR-3170, hsa-miR-197-3p, hsa-miR-302e, hsa-miR-548k, hsa-miR-373-3p, hsa-miR-548az-5p, hsa-miR-520b-3p, hsa-miR-138-5p, hsa-miR-3934-3p, hsa-miR-548t-5p, hsa-miR-6506-5p, hsa-miR-6890-5p, hsa-miR-548n, hsa-miR-212-5p, hsa-miR-133a-5p, hsa-miR-6784-3p, hsa-miR-3155b,
hsa-miR-302b-3p, hsa-miR-520c-3p, hsa-miR-619-5p, hsa-miR-6763-5p, hsa-miR-4700-5p, hsa-miR-6827-3p, hsa-miR-302d-3p, hsa-miR-552-3p, hsa-miR-603, hsa-miR-4731-5p, hsa-miR-2467-5p, hsa-miR-466, hsa-miR-520g-3p, hsa-miR-6769b-3p, hsa-miR-4723-3p, hsa-miR-3940-3p, hsa-miR-520e-3p, hsa-miR-4483, hsa-miR-6771-3p, hsa-miR-4706, hsa-miR-7151-3p, hsa-miR-3150a-3p, hsa-let-7b-5p, hsa-miR-3692-5p, hsa-miR-493-5p,
hsa-miR-8089, hsa-miR-520a-3p, hsa-miR-520d-3p, hsa-miR-4749-5p, hsa-miR-383-3p, hsa-miR-186-3p, hsa-miR-6825-5p, hsa-miR-340-3p, hsa-miR-512-3p, hsa-miR-6801-5p, hsa-miR-3175, hsa-miR-4667-5p, hsa-miR-6134, hsa-miR-7977, hsa-miR-3153, hsa-miR-1279, hsa-miR-3140-3p, hsa-miR-4774-5p, hsa-miR-3183, hsa-miR-6744-3p, hsa-miR-5587-5p, hsa-miR-484, hsa-miR-3155a, hsa-miR-4684-5p, hsa-miR-6862-3p,
hsa-miR-1294, hsa-miR-8485, hsa-let-7e-5p, hsa-miR-5693, hsa-miR-1908-5p, hsa-miR-939-5p, hsa-miR-302c-3p, hsa-miR-8054, hsa-miR-4639-3p, hsa-miR-4757-5p, hsa-miR-6511a-3p, hsa-miR-6855-5p, hsa-miR-5708, hsa-miR-663a, hsa-miR-329-3p, hsa-miR-6511b-3p
